IRX5 (Homo sapiens): relations recorded in curated interaction databases

IRX5 interacts with APLF (HPRD) [PMID 17396150]; CALM1 (BioGRID) [PMID 33961781]; CALM2 (BioGRID) [PMID 33961781]; CALM3 (BioGRID) [PMID 33961781]; CCL1 (IntAct) [PMID 33179750]; CCL22 (IntAct) [PMID 33179750]; CXCL10 (IntAct) [PMID 33179750]; GBA1 (BioGRID) [PMID 34644545]; IFNL1 (IntAct) [PMID 33179750]; IL15 (IntAct) [PMID 33179750]; IL33 (IntAct) [PMID 33179750]; PPBP (IntAct) [PMID 33179750]; RIGI (BioGRID) [PMID 32513696]; TIMM10 (BioGRID) [PMID 33961781]; TNFSF10 (IntAct) [PMID 33179750]; TNFSF14 (IntAct) [PMID 33179750]; TNFSF4 (IntAct) [PMID 33179750]; TNFSF9 (IntAct) [PMID 33179750]; XCL2 (IntAct) [PMID 33179750].